Organism: Homo sapiens
Source: RegNetwork

Targets (1):
- SP1 (Sp1 transcription factor)

Regulator: MIS18BP1 (MIS18 binding protein 1)
